Organism: Homo sapiens
Source: Comparative Toxicogenomics Database

Marker or mechanism genes (38):
- ACHE (acetylcholinesterase (Yt blood group)): PMID 18599028
- AKAP5 (A-kinase anchoring protein 5): PMID 18711127
- APP (amyloid beta precursor protein): PMID 15364477, 18191838, 18599028, 19664757, 19770021
- BCL2 (BCL2 apoptosis regulator): PMID 17967740
- CALY (calcyon neuron specific vesicular protein): PMID 30753204
- CHD1 (chromodomain helicase DNA binding protein 1): PMID 30728766
- CHRM1 (cholinergic receptor muscarinic 1): PMID 21682298
- CNR1 (cannabinoid receptor 1): PMID 29294249
- COMT (catechol-O-methyltransferase): PMID 28195063
- DRD2 (dopamine receptor D2): PMID 21592505
- GABRA5 (gamma-aminobutyric acid type A receptor subunit alpha5): PMID 20180861
- GIT1 (GIT ArfGAP 1): PMID 21499268
- GRPR (gastrin releasing peptide receptor): PMID 17097693
- HLA-DPB1 (major histocompatibility complex, class II, DP beta 1): PMID 14975599
- HRH3 (histamine receptor H3): PMID 16488453
- HTR1A (5-hydroxytryptamine receptor 1A): PMID 12591222
- HTR2A (5-hydroxytryptamine receptor 2A): PMID 29294249
- HTR6 (5-hydroxytryptamine receptor 6): PMID 19733250
- HTR7 (5-hydroxytryptamine receptor 7): PMID 21859099
- IL1B (interleukin 1 beta): PMID 21290410
- KL (klotho): PMID 25309793, 25550330
- LNPEP (leucyl and cystinyl aminopeptidase): PMID 11730987
- MAGI2 (membrane associated guanylate kinase, WW and PDZ domain containing 2): PMID 25653350
- MAPT (microtubule associated protein tau): PMID 12368474, 24556215, 29203278, 29860433
- MDK (midkine): PMID 19217924
- MIF (macrophage migration inhibitory factor): PMID 20177408
- NPY (neuropeptide Y): PMID 2611661
- NQO2 (N-ribosyldihydronicotinamide:quinone dehydrogenase 2): PMID 20861374
- PNOC (prepronociceptin): PMID 10401555
- PRKN (parkin RBR E3 ubiquitin protein ligase): PMID 12915482
- PSEN1 (presenilin 1): PMID 25213453, 27567873, 28448946
- REL (REL proto-oncogene, NF-kB subunit): PMID 20477932
- SLC17A6 (solute carrier family 17 member 6): PMID 21295146
- SLC17A7 (solute carrier family 17 member 7): PMID 21295146
- SLC6A3 (solute carrier family 6 member 3): PMID 17992686
- SLC6A4 (solute carrier family 6 member 4): PMID 18661256, 18686203
- SPHK2 (sphingosine kinase 2): PMID 24859201
- SYP (synaptophysin): PMID 21295146

Therapeutic target genes (9):
- IGF1 (insulin like growth factor 1): PMID 34632857
- IGF2 (insulin like growth factor 2): PMID 21270887
- PRL (prolactin): PMID 36100143
- INS (insulin): PMID 9264093
- SIGMAR1 (sigma receptor chaperone 1): PMID 15451042
- AVP (arginine vasopressin): PMID 11553362
- STAT3 (signal transducer and activator of transcription 3): PMID 17928813
- CHRNA7 (cholinergic receptor nicotinic alpha 7 subunit): PMID 18848931
- VEGFA (vascular endothelial growth factor A): PMID 20801723

Disease: Memory Disorders
Identifier: MESH:D008569
